Sema4D mediated inhibition of cell attachment and migration
Homo sapiens, miEAA, miRPathDB Reactome mature

microRNAs (7):
hsa-miR-101-3p, hsa-miR-133b, hsa-miR-146a-5p, hsa-miR-214-3p, hsa-miR-31-5p, hsa-miR-449a, hsa-miR-483-3p
